Lymphoma, T-Cell, Cutaneous
Homo sapiens, Comparative Toxicogenomics Database

Identifier: MESH:D016410

Marker or mechanism genes (22):
- ARID1A (AT-rich interaction domain 1A): PMID 26192916
- IRF4 (interferon regulatory factor 4): PMID 26192916
- PLCG1 (phospholipase C gamma 1): PMID 26192916
- CARD11 (caspase recruitment domain family member 11): PMID 26192916
- TNFAIP3 (TNF alpha induced protein 3): PMID 26192916
- BAX (BCL2 associated X, apoptosis regulator): PMID 12754746
- MCL1 (MCL1 apoptosis regulator, BCL2 family member): PMID 12754746
- CTLA4 (cytotoxic T-lymphocyte associated protein 4): PMID 26258847
- BRAF (B-Raf proto-oncogene, serine/threonine kinase): PMID 26192916
- TP53 (tumor protein p53): PMID 26192916
- MIR22 (microRNA 22): PMID 26244872
- CTCF (CCCTC-binding factor): PMID 26192916
- FAS (Fas cell surface death receptor): PMID 26192916
- CD28 (CD28 molecule): PMID 26192916, 26258847
- NFKB2 (nuclear factor kappa B subunit 2): PMID 26192916
- ZEB1 (zinc finger E-box binding homeobox 1): PMID 26192916
- PRKCQ (protein kinase C theta): PMID 26192916
- RHOA (ras homolog family member A): PMID 26192916
- STAT5B (signal transducer and activator of transcription 5B): PMID 26192916
- ATM (ATM serine/threonine kinase): PMID 26192916
- CDKN2A (cyclin dependent kinase inhibitor 2A): PMID 26192916
- DNMT3A (DNA methyltransferase 3 alpha): PMID 26192916
